Transcription factor: HMGA2 (high mobility group AT-hook 2)
Species: Homo sapiens
Database: ChEA3 tissue library, prostate
Content: genes co-expressed with the factor in samples of this tissue

Co-expressed genes (300):
WNT7A DUSP6 VEGFC HEPHL1 SLC20A1 TFPI2 GALNT6 DCBLD2 FST FERMT1 IL18 STK17A CLMP BCAR3 ACTN1 ACSL4 PLEK2 ADAM19 FRMD6 CTSC ITGB4 PLS3 ITGA3 ARHGEF28 PHLDA1
KIAA1549L PTHLH AMIGO2 SMURF2 PDCD1LG2 SEMA3A TGFA UBA6 PRNP RAC2 ARL4C MYH16 SERPINB7 COTL1 PLEKHG3 GJB2 TMEM154 KRT19 G0S2 DUSP7 LAMC2 CYRIB CAV1 S100A2 ITGA6
LAMA3 EVA1A PPP4R1 COL17A1 LAMB3 RPSAP52 CHST11 FBN2 HAS3 ERO1A EFNB1 TMEM40 S100A16 LPAR1 DSE IGF2BP2 ACOT9 DKK1 PLEKHG5 FGFBP1 CNTNAP3 GSDME S100A14 EXT1 OPN3
GPR153 RIN1 INHBA SNAI2 CDCP1 CCDC9B ZBED2 TGFBR2 MECOM LGALS1 CD44 APOBEC3C DCBLD1 SPHK1 EPHA2 BNC1 ANXA3 BMAL2 LAMB1 SH3TC2 TP63 NRBF2 SIPA1L1 FSCN1 LPXN
TNNT1 GJB3 CDK6 ARB2BP CLCA2 NT5E SULF2 RP4-742C19.12 GPR87 GPR39 KRT75 EPGN ETS1 CAV2 CD109 LIMA1 INAVA NUAK1 DGKA ABLIM3 TMEM156 PTPRK HES2 ITGB6 AGPS
MAP4K4 RPEP6 GLIPR1 KRT6B DCAF4 MSN ASAP1 COL13A1 TSPAN5 L1CAM RP11-44N17.1 CPA4 PTK2 STX1A NIPAL4 KHSRPP1 TPBG MREG LA16C-13E4.3 CDH3 FGD1 CXCL5 SCEL NRG1 PI3
S100A10 SEMA3F TINAGL1 PXDN TNS4 ADGRF4 RTKN SERPINB8 PPP4R1L AREG DSC3 ZNF185 NET1 PADI3 CAPN2 MET PERP RP11-281P11.1 PXN PRR5L KRT81 PPARG TNC CYP27B1 KLK6
DPF3 LOXL1 VCL IL1A TRMT6 SERPINB5 SPRED1 DAPP1 PPP1R18 RP11-618N24.1 ARHGAP29 DUSP4 PARD3 KRT6A IL1B PLEC DNAJA1P5 THBS1 DMKN ANO9 ADAM8 RP11-1223D19.6 MEAK7 HNRNPA1P33 PSEN1
SERPINE1 SAP30BP FUT8 ARPC2 RPS4XP19 KRT79 SDC1 KCNJ5-AS1 AC004231.7 CALB1 MARK2P11 P2RY2 CARD10 UBASH3B EHD1 ACOT7 SEMA7A PLAU POFUT4 ANXA2 F3 IL1RAP MMP10 PLPPR5 ITGB1
CTD-2313D3.1 PTBP1P FOLR3 SLC25A43 KLF10 PORCN TAGLN3 ACSF2 FJX1 SOWAHC SERPINB12 MYL6P2 IER3 NFE2L3 LPIN3 CCDC13 ARSJ TNPO1P3 APOBEC3G MOB3B SOX15 RPE65 FZD8 ROS1 ASAP2
PLP2 SEC24C SPAG9 CARD6 COL4A6 COP1P1 SLC6A15 PKP2 B3GNT5 CYP4F9P SH3RF2 CTD-2350C19.5 P4HA2 PODXL RPL3P2 POLR3A RHBDF2 BLCAP MST1R SFN ANXA8 PLCH2 RBMS1 INPP4B CALML3
DHRS1 IFNE ACTBP2 ALS2CL SAMD12 ASS1P5 HOMER3 MANSC4 SERPINE2 NLRP10 BMP1 RTTN KRT87P CAMK2G ANGPTL4 MDFI FKBP9P1 RND3 ZNF248 IKBIP TMSB4X SLC2A9 CEP170 KLF7 TNFRSF6B
